# Phosphate Diabetes

Organism: Homo sapiens
Source: Enrichr library DisGeNET
Set type: genes associated with a disease
Resource: https://www.disgenet.org

Genes (13):
- POTEF (POTE ankyrin domain family member F)
- ENPP1 (ectonucleotide pyrophosphatase/phosphodiesterase 1)
- SLC17A1 (solute carrier family 17 member 1)
- SFRP4 (secreted frizzled related protein 4)
- DMP1 (dentin matrix acidic phosphoprotein 1)
- PTH (parathyroid hormone)
- PHEX (phosphate regulating endopeptidase X-linked)
- SLC34A3 (solute carrier family 34 member 3)
- PER2 (period circadian regulator 2)
- KL (klotho)
- ACTB (actin beta)
- MAPK3 (mitogen-activated protein kinase 3)
- FGF23 (fibroblast growth factor 23)
